# 5-oxoprolinase (ATP-hydrolyzing) activity

Organism: Dictyostelium discoideum
Source: Gene Ontology annotations
Aspect: molecular function
Evidence codes: IBA biological aspect of ancestor; IEA electronic annotation; ISS sequence or structural similarity

Catalysis of the reaction: 5-oxo-L-proline + ATP + 2 H2O = L-glutamate + ADP + 2 H+ + phosphate.

Genes annotated directly (1):
- oplah (5-oxo-L-proline amidohydrolase): enables, IEA; ISS; IBA

Identifier: GO:0017168
Parent terms: is a hydrolase activity, acting on carbon-nitrogen (but not peptide) bonds, in cyclic amides
